HSC-4
Homo sapiens, Enrichr library DepMap WG CRISPR Screens Sanger CellLines 2019

Set type: genes whose CRISPR knockout reduces the fitness of a cancer cell line
Resource: https://depmap.org/

Genes (263):
ACIN1, ACLY, ACO2, ACSL5, ACTB, ADAR, ADH5, AGR3, AIFM1, AIRIM, AKTIP, ALG10B, ALG13, ALG5, AMD1, ANGPTL5, ARHGAP11A, ARID2, ARPC3, ASCC3, ASH2L, ATAD1, ATP5F1C, ATP5PD, ATP5PF,
ATP5PO, BARD1, BIRC6, BNIP3, BPTF, BRAT1, BRD7, CCAR1, CCDC77, CCNC, CCNL1, CDIPT, CEP135, CEP44, CEP63, CFAP20, CHMP5, CHORDC1, CIT, CKAP2, CMC1, CMTR1, CNOT1, CNOT9, COQ4,
COX19, COX6B1, CPAMD8, CTU1, CUL2, CYP3A43, DCUN1D4, DDX3X, DDX51, DEFB103A, DEFB129, DERL1, DHPS, DIS3, DLST, DMRTB1, DNAAF10, DNAJA1, DNAJC11, DPAGT1, DROSHA, EAF1, EAPP, EED, EFR3A,
EGFR, EIF4E2, EIF4G2, ELOF1, ERLN, FAM133B, FAM177A1, FAR2, FBXO11, FKBPL, FOSL1, FRG2C, FUBP1, FXN, GAR1, GEMIN2, GLMN, GOLT1B, GSTT2B, GTF2H3, H3C15, HDAC2, HIKESHI, HNRNPF, HNRNPM,
HSBP1, HSCB, ICE2, IDH3A, IDI1, IGLON5, INS, IQCB1, ISCA1, ITGB1, KAT2A, KCTD9, KNTC1, KRTAP12-4, KRTAP19-6, KRTAP4-4, KRTAP5-7, KRTAP5-8, LAGE3, LCMT1, LLPH, LRRC37A3, MAD2L1BP, MAP3K7, MCTS1,
MED12, MED19, MED26, MED29, METAP1, METAP2, MIS18A, MIS18BP1, MIX23, MRPL10, MRPL11, MRPL20, MRPL24, MRPL28, MRPL35, MRPL43, MRPL45, MRPL48, MRPL57, MRPL58, MRPS11, MRPS18A, MRPS33, MS4A7, MTPAP,
MYH9, NAE1, NDE1, NDOR1, NDUFA11, NDUFA8, NDUFS2, NDUFS5, NFYB, NHLRC2, NIT2, NOC4L, OGDH, OIP5, OLA1, ORC3, PARL, PDCD5, PFDN1, PFN1, PGK1, PKN2, POLR1D, POLR2M, POU5F1,
PPP1R15B, PPP2CA, PPP2R2A, PPP2R3C, PRB1, PRKAG1, PRKRIP1, PRORP, PSEN1, PSMD8, PSMF1, PSMG1, PSMG2, PTDSS1, PTP4A1, PTPA, QRSL1, RAB6A, RAD9A, RANBP2, RELA, RFC1, RFPL4AL1, RGPD2, RGS13,
RMI1, RNF103-CHMP3, RPN1, RPP25L, RPS19BP1, RRAGA, RRAGC, RRP36, RTEL1, RTTN, RWDD4, SASS6, SDHB, SDHD, SEC63, SEL1L, SHQ1, SLC25A5, SLC39A10, SLC4A7, SNX15, SRP14, SRP72, STAMBP, STX4,
SUCLA2, SUMO2, SUPT4H1, SVBP, TBL1XR1, TCP10L2, TELO2, TFDP1, THG1L, TOMM20, TOMM70, TRAIP, TRIM37, TRIP13, TRMT10A, TRPM7, TUBB4B, TXNRD1, UBA3, UBA6, UBE2G2, UBE2S, UPK3BL1, UQCRC1, URM1,
UROD, UTP23, VHL, VNN2, VPS37A, VTI1B, WDR46, WDR73, XRN1, YIPF3, ZNF285, ZNF98, ZRSR2
